Transcription factor: ZBTB10 (zinc finger and BTB domain containing 10)
Species: Homo sapiens
Database: TFLink, small- and large-scale evidence

Targets (1898):
AAMDC AARSD1 ABCB10 ABCC10 ABCC5 ABCD3 ABCF1 ABHD3 ABHD8 ABI1 ABL1 ABR ACAA2 ACADVL ACAP3 ACBD6 ACD ACOX1 ACTB ACTR3 ACVR1B ACYP1 ADA ADAM10 ADAM9
ADAMTSL5 ADCY6 ADD3 ADGRB1 ADNP ADNP2 ADORA1 ADPGK ADRA2A ADSS1 AFF4 AGBL5 AGFG2 AGO1 AGPAT1 AGPAT3 AHCY AHCYL1 AHDC1 AHRR AIG1 AJUBA AK2 AK9 AKAP19
AKT3 ALAD ALG2 ALKBH5 ALKBH6 AMACR AMD1 AMH AMPD3 AMPH ANAPC13 ANAPC16 ANKH ANKLE2 ANKRD10 ANKRD13B ANKRD27 ANKRD28 ANKRD29 ANKRD36 ANKRD36B ANKS1A ANO8 ANP32A ANP32E
AOPEP AP1G1 AP1G2 AP2S1 AP3B1 AP3D1 AP3M2 AP4M1 APC2 APCDD1 APEH APH1A APLF APOLD1 APOM APP APPL2 APRT ARB2A AREG ARF1 ARF5 ARFGEF2 ARHGAP10 ARHGAP21
ARHGAP22 ARHGAP24 ARHGAP26 ARHGAP28 ARHGEF1 ARHGEF10 ARHGEF12 ARHGEF18 ARHGEF3 ARID1A ARID2 ARID4A ARID4B ARIH1 ARL16 ARL3 ARL8A ARMC6 ARMC8 ARMCX3 ARMH4 ARNT ARPC4 ARPC4-TTLL3 ARPC5L
ARRB1 ARRB2 ARRDC3 ARVCF ASB3 ASB7 ASCC1 ASF1B ASMTL ASNS ASPHD2 ASPSCR1 ASXL1 ASXL3 ATAD3A ATAD3B ATE1 ATF5 ATG14 ATG3 ATG4D ATG7 ATL2 ATOSB ATP11B
ATP1A1 ATP1B2 ATP1B3 ATP2A2 ATP2B1 ATP2B2 ATP5F1E ATP5PF ATP6V1E1 ATP6V1G1 ATP8B2 ATP9B ATXN1L ATXN2L ATXN7L3 AURKAIP1 AXIN1 AZIN1 AZIN2 B3GNT2 B3GNT3 B4GALT1 B4GALT5 B4GALT6 B9D1
BACE2 BAG3 BAG4 BAG6 BAIAP2L1 BAIAP3 BAMBI BAZ2A BBX BCAS3 BCCIP BCKDK BCL2L1 BCL2L13 BCL2L2 BCL3 BCL6B BCS1L BDNF BEGAIN BEND3 BEND4 BEX1 BEX3 BICDL1
BIK BLCAP BLOC1S1 BLOC1S2 BLTP2 BMI1 BMP1 BMP2K BMP4 BMPR1A BOD1 BORCS8 BPHL BPTF BRD1 BRD10 BRF1 BRME1 BRSK1 BUB1B C10orf67 C11orf91 C11orf96 C14orf93 C17orf58
C17orf75 C19orf38 C1GALT1C1 C1orf159 C1orf174 C1orf21 C1orf35 C2CD5 C2orf15 C6orf89 C8orf34 CABIN1 CABLES2 CABP1 CACFD1 CACNB3 CACNB4 CALM1 CALM2 CALM3 CAMK2N1 CAMKK1 CAPN1 CAPN7 CAPNS1
CAPRIN2 CAPS2 CARHSP1 CARINH CARM1 CARS2 CASC3 CASP2 CASP9 CAST CBX2 CBX4 CBY1 CC2D1A CCBE1 CCDC146 CCDC148 CCDC169 CCDC33 CCDC71 CCDC77 CCDC85A CCDC86 CCDC88A CCDC97
CCN1 CCND1 CCND3 CCNE1 CCNF CCNG2 CCNI CD164 CD63 CD81 CDADC1 CDC14B CDC25C CDC26 CDC42 CDC42BPA CDC42SE1 CDC73 CDH2 CDKN1B CDKN2A CDKN2C CDKN3 CEBPA CENPO
CENPP CENPT CEP131 CEP170 CEP63 CEP76 CEP83 CEP95 CEPT1 CERT1 CFAP206 CFAP210 CFAP410 CFAP54 CFAP74 CFLAR CGRRF1 CHCHD10 CHCT1 CHD8 CHEK1 CHFR CHGB CHKA CHLSN
CHMP7 CHRFAM7A CHSY3 CIB2 CIC CIMAP1B CIMAP3 CIP2A CIRBP CISD1 CKB CKS1B CKS2 CLDN6 CLIC4 CLPB CLPP CLSTN1 CLSTN2 CLTA CLTC CNIH3 CNNM2 CNOT6L CNR1
CNTROB COA1 COG4 COL13A1 COL1A1 COL4A3 COL4A4 COL6A2 COLGALT2 COPA COPS7A COQ10A COQ7 COX6B2 CPEB4 CPNE7 CRAT CRCP CREB1 CREBRF CRELD1 CRHR1 CRLF1 CSAD CSMD2
CSNK1E CTC1 CTCF CTDP1 CTNNA1 CTNNB1 CTSA CUEDC1 CUEDC2 CUL1 CUL4B CUTA CUX1 CYB561A3 CYP2E1 CYP46A1 CYP4V2 CYSRT1 DAB1 DACH1 DAD1 DAO DAXX DAZAP1 DBP
DCAF13 DCLK1 DCLRE1A DCP1A DCTN4 DCTN5 DDAH2 DDHD1 DDX10 DDX11 DDX20 DDX23 DDX31 DDX3X DDX5 DDX51 DDX54 DDX59 DDX6 DENND4A DERL2 DGKH DGLUCY DHCR24 DHX35
DHX36 DICER1 DIPK1A DIRAS1 DISC1 DLG1 DLGAP5 DLK2 DLST DLX4 DLX6 DMPK DNAAF10 DNAAF4 DNAAF5 DNAH14 DNAH7 DNAJB1 DNAJB12 DNAJB4 DNAJC14 DNAJC18 DNAJC27 DNAJC30 DNAJC7
DNM1 DNM1L DNMBP DNMT3A DOP1B DOT1L DPCD DPM3 DPP3 DPY19L1 DPY19L2 DPY19L4 DPYSL2 DRAM1 DRAM2 DRG2 DSE DST DTD1 DTX3 DUS1L DUSP22 DUSP6 DXO DYNC2I1
DYNC2I2 DYNLL2 DYRK1A DYRK3 DZIP3 E2F6 ECH1 ECHDC1 ECI2 EDIL3 EFCAB5 EFHD2 EGR2 EI24 EIF2A EIF2B1 EIF2B2 EIF3D EIF4H EIF5 ELF1 ELF2 ELK4 EME1 EML2
EMX2 ENAH ENC1 ENKUR ENO1 ENO3 ENPP1 ENPP3 EP300 EPB41L3 EPHB4 EPM2A EPN1 EPOR ERBB3 ERCC1 ERCC6L2 ERF ERICH1 ERO1A ERO1B ESR2 ESRRA ETF1 ETV4
EXD2 EXD3 EXOC1 EXOC2 EXOC3 EXOC7 EXOSC3 EXOSC6 EXOSC7 EZR FAAP20 FAHD2A FAM110C FAM131B FAM149A FAM168A FAM174C FAM177A1 FAM184A FAM20A FAM20B FAM222B FAM227A FAM241B FAM53C
FANCI FASTKD3 FBXL14 FBXL20 FBXL5 FBXO31 FBXO32 FBXO34 FBXO36 FBXO48 FBXW7 FCHSD2 FCSK FEM1B FER FERMT2 FGD6 FGF13 FGF2 FGFR1 FIZ1 FKBP10 FKBP2 FKBP8 FLNA
FLT3LG FLT4 FNDC3A FNTA FOXD3 FOXN2 FOXRED1 FREM2 FRMD5 FRMD6 FSIP2 FTCD FUBP1 FUNDC1 FXR1 FZD2 FZD3 FZR1 GABARAPL1 GABARAPL2 GABPA GADD45B GALNT13 GALNT14 GALNT8
GAPDH GARNL3 GAS1 GAS2L3 GATAD1 GATAD2B GBA1 GCAT GCH1 GCLC GDAP1 GDF5 GDI1 GEMIN8 GET4 GFI1B GGN GGPS1 GINS1 GINS3 GIPC1 GIPC2 GK5 GLB1 GLB1L3
GLI3 GLRX3 GLUD1 GNA13 GNAL GNAO1 GNAQ GNAS GNB2 GNE GNG7 GOLM2 GOSR1 GPC4 GPR85 GPRIN1 GPSM2 GRM1 GRN GSR GTF2F1 GTF2H3 GTF2H4 GTF2I GTF2IRD1
GTF3C2 GTPBP1 GTPBP2 GTPBP3 GTSE1 GUCD1 GVQW3 H1-2 HACD3 HAPLN1 HAS2 HAUS3 HAUS4 HAUS5 HAUS8 HBP1 HDAC5 HDDC2 HDGFL3 HDHD3 HDHD5 HEBP2 HECA HECTD1 HECTD2
HECTD4 HELQ HELZ HERC1 HERC6 HERPUD1 HES4 HEXA HEY2 HGS HIC1 HINT3 HIVEP2 HIVEP3 HLCS HMG20B HMGA1 HMGB1 HMGN1 HMGN4 HNRNPF HNRNPR HNRNPUL1 HOMER1 HOOK1
HOXA10 HOXA4 HOXB7 HOXB9 HOXC5 HOXC9 HOXD1 HOXD3 HOXD8 HSD11B1L HSD17B14 HSF2BP HSP90AA1 HSP90B1 HTR5A HUS1 HYOU1 ID4 IER2 IFNAR1 IFRD1 IFT25 IFT57 IFT70B IFT88
IGBP1 IGF2BP1 IL11 IL12A IL12B IL23A IL4I1 IL5 IL5RA IMP4 IMPACT ING4 ING5 INHA INHBE INKA1 INKA2 INO80 INPP5K INPPL1 INSIG2 INTS14 INTS2 INTS4 INTS6
IPMK IPO5 IPO8 IQANK1 IQGAP2 IRF2BP2 IRS2 IRX5 ISCA1 ISG15 ISG20L2 ISL2 ISLR2 IST1 ITFG2 ITGA7 ITPK1 ITPR2 JARID2 JDP2 JMJD6 JOSD1 JOSD2 JSRP1 KAT2B
KATNAL1 KBTBD4 KCNA6 KCNAB2 KCNC4 KCNIP2 KCNJ5 KCNK1 KCTD15 KDM1A KDM2B KDM3A KDM5A KDM6A KDM6B KGD4 KHNYN KIAA0232 KIAA1143 KIAA1671 KIF14 KIF15 KIF20B KIF3C KLC1
KLC2 KLF16 KLHDC10 KLHDC3 KLHDC4 KLHL17 KLHL20 KLHL22 KLHL24 KLK10 KMT2B KMT2D KMT5B KPNA4 KPNA5 KRABD3 KRAS KREMEN2 KRT8 KRT80 L3MBTL4 LACTB LAMC1 LAMP1 LAMTOR5
LARP1 LASP1 LCLAT1 LCN15 LCORL LDAH LDLRAD4 LEF1 LEPR LGI4 LHPP LIF LIG4 LIN9 LINS1 LLGL2 LMF2 LMNA LMNB1 LMNB2 LMO4 LMTK3 LMX1B LNPEP LOC441493
LONRF1 LPCAT3 LPCAT4 LPGAT1 LPIN2 LRFN2 LRFN3 LRFN4 LRP1 LRP11 LRP6 LRRC23 LRRC27 LRRC41 LRRC46 LRRC49 LRRC75B LRRFIP1 LRWD1 LSM1 LTBP4 LYPLA2 LYRM9 LYSET LYSMD3
LZTS2 LZTS3 MACO1 MAD2L1BP MAEL MAF1 MAFB MAGED2 MAGI1 MAGI2 MAGIX MAGOHB MAML3 MAN1A1 MAN2A1 MAN2A2 MAP1LC3B MAP3K10 MAP3K5 MAP3K8 MAP7D1 MAPK1 MAPK7 MAPRE2 MARCHF10
MARCHF4 MARCHF9 MASTL MBD3 MBOAT2 MBOAT7 MCF2L MCFD2 MCM3AP MCM7 MCM9 MCOLN3 MCPH1 MCRS1 MCTP1 MDC1 MECR MED12L MED14 MED23 MEF2A MEF2B MEGF10 MEIS3 MEN1
METTL21A METTL23 METTL25B MEX3A MFGE8 MFSD11 MFSD12 MGAT1 MGAT5 MIA3 MIB1 MIB2 MICAL1 MICOS13 MIDN MIEN1 MIS12 MISO1 MKNK2 MLLT1 MLLT6 MMAB MMP11 MMP16 MN1
MON2 MORF4L1 MPPE1 MPPED2 MPST MRM2 MRPL1 MRPL10 MRPL27 MRPL28 MRPL33 MRPL36 MRPL38 MRPL41 MRPL48 MRPL51 MRPL54 MRPL9 MRPS12 MRPS18C MRPS27 MRPS28 MSH6 MSRB3 MT1X
MTARC1 MTF1 MTMR1 MTMR14 MTRR MTTP MTX1 MUS81 MVK MXD3 MYCL MYL6 MYL6B MYNN MYO1C MYO3A MYO5C MYO7A MYO9B N4BP2 NAA16 NAB2 NABP2 NAF1 NAGA
NAGK NAGLU NAIF1 NAMPT NAPA NAV2 NAXE NBPF1 NBPF14 NBPF19 NBPF9 NCAM1 NCAPD2 NCAPH NCAPH2 NCKAP5L NCLN NCSTN NDEL1 NDRG4 NDST3 NDUFB2 NDUFS3 NDUFS7 NDUFV1
NDUFV3 NEBL NEDD1 NEDD4L NEIL2 NELL2 NEMP1 NES NEURL2 NEURL4 NFE2L1 NFIA NFIB NFKB2 NFKBIA NFKBIB NFYA NFYC NIN NIPA1 NKRF NKX2-2 NKX3-1 NKX6-1 NLGN1
NME2 NME6 NOC4L NOL4L NOL8 NOP16 NOP56 NOTCH2 NOTCH2NLA NOVA1 NPAS3 NPC1 NPHP4 NPPB NR2F6 NR3C1 NR4A1 NR6A1 NRBP1 NRP1 NRSN2 NRXN2 NSD3 NSL1 NSMCE2
NSUN6 NT5C NTMT1 NTNG2 NUBPL NUCB2 NUCKS1 NUDT1 NUDT18 NUDT22 NUDT3 NUDT9 NUF2 NUP133 NUP155 NUP62 NUP98 NUTF2 NXNL2 NXT1 OARD1 OAZ1 OAZ3 OBSL1 OCC1
OCIAD2 ODR4 OGDH OGDHL OLFML2B ORAI2 OSBPL5 OSBPL8 OTUB2 OTUD3 OTUD4 OTULIN OTULINL P3H3 P3H4 P4HTM PABPN1 PACC1 PACSIN3 PAFAH1B2 PAFAH2 PAK2 PALB2 PALM3 PAN2
PANK2 PAQR9 PARD6A PARP2 PATZ1 PAWR PBX2 PBX3 PBX4 PCCA PCED1A PCGF1 PCMTD2 PCOLCE PCSK2 PCSK5 PDE7A PDE8A PDLIM7 PDXDC1 PDXK PEF1 PELI3 PEX19 PEX6
PFDN4 PFKFB3 PFKL PFKP PFN1 PGAP2 PGBD2 PGCKA1 PGM2L1 PGRMC1 PHF1 PHF20 PHF21A PHF3 PHIP PHOSPHO2 PIAS1 PIGC PIGN PIGP PIK3C2A PIK3CA PIK3CD PIK3R1 PIK3R2
PIK3R3 PIM1 PIN4 PITPNC1 PJA2 PKDCC PKM PKP4 PLA2G6 PLAAT1 PLCB1 PLCB4 PLCXD1 PLEC PLEKHG2 PLEKHH1 PLEKHH2 PLK3 PLPBP PLPP1 PM20D2 PMAIP1 PMEPA1 PNO1 PNPLA3
PNPLA7 PNRC2 PODNL1 POFUT4 POLDIP2 POLH POLK POLN POLR1C POLR1G POLR2A POLR2D POLR2H POLR2J3 POP4 PORCN POU2F2 POU3F1 PPARG PPIA PPM1B PPM1H PPM1K PPM1N PPP1R11
PPP1R12C PPP1R13L PPP1R16A PPP1R18 PPP1R35 PPP1R3B PPP1R3E PPP1R9A PPP2R1A PPP2R3B PPP2R5A PPP2R5B PPP3R1 PPP4R2 PPP4R3A PPP6C PPP6R3 PRDM5 PRDX1 PRELID1 PRICKLE1 PRICKLE3 PRICKLE4 PRKAA2 PRKAR1A
PRKD1 PRMT5 PRMT7 PROKR1 PRPF4 PRPF40B PRPH PRPSAP1 PRR7 PRRT3 PSD3 PSMA3 PSMB3 PSMC3 PSMD11 PSMD12 PSMD3 PSME4 PSMG1 PSMG2 PSMG3 PSMG4 PTCH1 PTGES2 PTGES3
PTGES3L PTK2 PTK6 PTMS PTOV1 PTP4A2 PTPA PTPN4 PTPRJ PTPRS PTRHD1 PUSL1 PWWP3A PYCR2 RAB11A RAB11B RAB11FIP5 RAB22A RAB26 RAB27A RAB34 RAB3A RAB3C RABGEF1 RABGGTA
RABL6 RACGAP1 RAD50 RAD52 RAI1 RALGDS RAP1GAP2 RAPGEF3 RARA RASAL1 RASL10B RASSF4 RB1 RBBP7 RBM15 RBM4 RBM42 RBMS2 RBPMS RCAN3 RCBTB2 RCC1 RCL1 RCOR1 RCOR2
RCOR3 REL RELCH RELT RERE RFC2 RFX1 RFX7 RFXANK RGS20 RGS5 RHCE RHEB RHOC RHOF RHOG RIBC1 RIC8B RILPL1 RIMS1 RIMS2 RLIG1 RMC1 RMND5B RNASEK
RNASEK-C17orf49 RND2 RNF150 RNF215 RNF217 RNF220 RNF38 RNF41 RNF43 RNF44 RNF5 RNPS1 ROBO3 RPL10A RPL35 RPL36 RPL38 RPS11 RPS15 RPS15A RPS21 RPS26 RPS27L RPS29 RPS6KA5
RPS6KC1 RRAGD RRAS RSBN1L RSF1 RSRP1 RTEL1 RTKN RTN2 RTN4 RUNDC1 RUNX1 RUNX3 RUVBL1 SALL2 SAMD4B SARS2 SAT1 SATB1 SATB2 SBNO2 SCAND3 SCML1 SCN1B SCRN2
SCRT2 SDC1 SEC14L1 SEC61B SEC62 SECISBP2L SEH1L SELENOH SEMA6A SENP2 SEPTIN6 SEPTIN9 SERAC1 SERF2 SERP1 SERPINE1 SERTAD3 SET SETBP1 SETD5 SF3B3 SFSWAP SFT2D1 SGK3 SGMS1
SH2B1 SH2B3 SH3KBP1 SHARPIN SHKBP1 SHMT1 SIK3 SIRAL2 SIRT2 SIX5 SLC11A2 SLC12A2 SLC12A9 SLC16A1 SLC17A5 SLC19A2 SLC22A5 SLC23A2 SLC24A1 SLC25A16 SLC25A32 SLC25A37 SLC25A51 SLC25A6 SLC27A4
SLC29A1 SLC30A3 SLC33A2 SLC35A5 SLC35B2 SLC35B4 SLC35D1 SLC35E2A SLC35F1 SLC35F2 SLC35G1 SLC38A2 SLC39A3 SLC41A2 SLC48A1 SLC7A1 SLC7A6 SLC7A6OS SLC9A5 SLCO5A1 SLF2 SLK SMAD2 SMAP2 SMARCAD1
SMARCAL1 SMARCC2 SMARCD1 SMARCD2 SMARCD3 SMC1A SMG7 SMIM13 SMIM26 SMIM7 SMIM8 SMO SMPD1 SMUG1 SNAI1 SNAP25 SND1 SNRPC SNRPD3 SNX11 SNX21 SNX24 SNX3 SOCS2 SOCS5
SOD2 SOHLH2 SOX18 SP2 SP3 SPAG4 SPAG9 SPEG SPESP1 SPG7 SPINK9 SPNS1 SPPL2A SPPL3 SPRED2 SPRED3 SPRYD3 SPTAN1 SPTBN5 SQSTM1 SRD5A3 SRF SRGAP1 SRPRA SRRT
SRSF2 SSBP3 SSH1 ST3GAL2 ST3GAL3 ST8SIA1 STAG1 STARD4 STAT6 STK10 STK11 STK32C STMN3 STOX2 STX10 STX16 STX16-NPEPL1 STX18 STX4 STYX SUDS3 SUGP2 SURF4 SURF6 SUSD4
SVOPL SWT1 SYCE3 SYDE2 SYN1 SYN2 SYNCRIP SYNGAP1 SYNGR4 SYNJ1 SYT17 SYT3 SYVN1 TAB1 TAB2 TACC3 TADA3 TAF3 TAF5L TAF6L TAF8 TAFA2 TAFAZZIN TAMM41 TARS1
TASOR TATDN3 TBC1D16 TBC1D22A TBC1D4 TBC1D5 TBL1XR1 TBPL1 TCF3 TCF4 TCF7L1 TCF7L2 TCOF1 TCP11L2 TCTN3 TDG TDRKH TDRP TECPR2 TECR TEDC1 TENM3 TENT2 TEX10 TEX9
TFAP2A TFCP2 TFE3 TFR2 TFRC TGFBR3L THAP10 THAP12 THAP2 THAP3 THAP7 THAP8 THBS3 THNSL1 THSD4 TICAM2 TLCD4 TLE2 TLE3 TLE5 TLK1 TM2D2 TMBIM4 TMCO1 TMED1
TMED10 TMED7 TMEM101 TMEM120B TMEM121B TMEM123 TMEM129 TMEM138 TMEM143 TMEM170A TMEM200B TMEM200C TMEM248 TMEM255A TMEM263 TMEM268 TMEM35B TMEM37 TMEM38A TMEM65 TMEM97 TMLHE TMPPE TMTC1 TNFRSF1A
TNIP1 TNNC2 TNNT1 TNPO2 TNRC18 TNRC6A TNRC6B TNRC6C TNS1 TOLLIP TOMM22 TOMM40L TOP3B TOR1A TOR1AIP1 TPBG TPM1 TPR TPRKB TPRN TPT1 TRAF4 TRAM1 TRAPPC1 TRAPPC3
TRDMT1 TRIB1 TRIB2 TRIM24 TRIM26 TRIM39 TRIP12 TRIT1 TRMT1 TRMT10A TRMT1L TRNT1 TRPT1 TRUB1 TSC1 TSC22D1 TSEN34 TSGA10 TSHZ2 TSHZ3 TSKU TSLIG3C TST TTC3 TTC7A
TTI2 TTLL12 TTLL13 TUBB TUBB4B TUFM TULP4 TUT4 TXLNB TXN TXNDC15 TXNDC5 TYK2 U2SURP UBALD1 UBE2G2 UBE2H UBE2J2 UBE2M UBE2Q2 UBE2S UBE2T UBE2V1 UBL3 UBN2
UBTD1 UBTD2 UCKL1 UFL1 UGGT1 UIMC1 ULK1 UNC45A UNC5A UNC80 UPK3BL1 UQCC6 UQCRH URGCP UROS USP11 USP12 USP15 USP22 USP30 USP32 USP48 USP54 USP9X USPL1
UTP4 VAMP2 VAMP7 VANGL2 VAPA VARS2 VEGFA VEGFB VEZT VIM VIRMA VMA12 VMA22 VPS16 VPS26C VPS35L VPS37B VPS53 VRK3 VWA7 WASHC2A WASHC2C WASHC5 WBP1 WBP2
WBP4 WDR11 WDR20 WDR26 WDR4 WDR5 WDR59 WDR62 WDR81 WDR82 WDTC1 WHR1 WNT5A WSB1 WSB2 XKR6 XKR8 XRCC1 XTBD1 YBEY YIPF7 YME1L1 YPEL3 YPEL5 YTHDF1
YWHAE YWHAG YWHAZ ZBED11 ZBED3 ZBED8L ZBTB1 ZBTB12 ZBTB17 ZBTB20 ZBTB25 ZBTB37 ZBTB4 ZBTB7A ZBTB7B ZBTB7C ZC2HC1C ZC3H10 ZC3HC1 ZCCHC2 ZCCHC24 ZDHHC4 ZDHHC7 ZFAND2A ZFC3H1
ZFP36 ZFP36L1 ZFP62 ZFP69 ZHX3 ZIC2 ZKSCAN2 ZKSCAN5 ZMIZ1 ZMYM2 ZNF10 ZNF140 ZNF142 ZNF180 ZNF217 ZNF227 ZNF23 ZNF248 ZNF274 ZNF280B ZNF341 ZNF346 ZNF354A ZNF367 ZNF391
ZNF449 ZNF45 ZNF473 ZNF490 ZNF516 ZNF517 ZNF518A ZNF524 ZNF527 ZNF529 ZNF540 ZNF554 ZNF57 ZNF571 ZNF573 ZNF581 ZNF582 ZNF594 ZNF605 ZNF623 ZNF628 ZNF629 ZNF668 ZNF674 ZNF688
ZNF697 ZNF711 ZNF740 ZNF747 ZNF75D ZNF770 ZNF774 ZNF786 ZNF787 ZNF791 ZNF792 ZNF81 ZNF821 ZNF827 ZNF829 ZNRF1 ZNRF2 ZPR1 ZSCAN12 ZSCAN18 ZSCAN2 ZSCAN25 ZSCAN31
